# endosome to melanosome transport

Organism: Homo sapiens
Source: miEAA, miRPathDB GO Biological process mature

microRNAs (1):
hsa-miR-124-3p
